Organism: Xenopus tropicalis
Source: Alliance of Genome Resources disease annotations
Evidence codes: IEA electronic annotation

Associated genes (1):
- ahcy (adenosylhomocysteinase): implicated via orthology, IEA based on AHCY (Hsa)

Disease: hypermethioninemia with deficiency of S-adenosylhomocysteine hydrolase
A hypermethioninemia characterized by autosomal recessive inheritance of psychomotor delay, severe myopathy, hypermethioninaemia and elevated serum creatine kinase levels that has material basis in compound heterozygous mutation in the AHCY gene on chromosome 20q11.
Identifier: DOID:0111039
Synonyms: AHCY-RELATED DISORDER; hypermethioninemia due to S-adenosylhomocysteine hydrolase deficiency; hypermethioninemia with S-adenosylhomocysteine hydrolase deficiency; psychomotor retardation due to S-adenosylhomocysteine hydrolase deficiency
Parent terms: is a hypermethioninemia
